iron-sulfur cluster assembly
Macaca mulatta, Gene Ontology annotations

The incorporation of iron and exogenous sulfur into a metallo-sulfur cluster.

Identifier: GO:0016226
Synonyms: iron-sulphur cluster assembly
Parent terms: is a metallo-sulfur cluster assembly
Child terms with annotated genes: [2Fe-2S] cluster assembly (7); [4Fe-4S] cluster assembly (3)
Aspect: biological process
Evidence codes: IBA biological aspect of ancestor; IEA electronic annotation

Genes annotated directly (1):
- A0A5F8A7R5: involved in, IBA

Genes annotated directly: involved in, IEA (8):
CIAO2A, GLRX3, HSCB, ISCU, LYRM4, MMS19, NDOR1, NFU1

Genes annotated directly: involved in, IEA; IBA (5):
- CIAO1 (cytosolic iron-sulfur assembly component 1)
- CIAPIN1 (cytokine induced apoptosis inhibitor 1)
- ISCA1 (iron-sulfur cluster assembly 1)
- ISCA2 (iron-sulfur cluster assembly 2)
- NUBP2 (NUBP iron-sulfur cluster assembly factor 2, cytosolic)

Genes annotated directly: involved in, IBA; IEA (6):
- CIAO3 (cytosolic iron-sulfur assembly component 3)
- FXN (frataxin)
- HSPA9 (heat shock protein family A (Hsp70) member 9)
- NFS1 (NFS1 cysteine desulfurase)
- NUBP1 (NUBP iron-sulfur cluster assembly factor 1, cytosolic)
- NUBPL (NUBP iron-sulfur cluster assembly factor, mitochondrial)

Further genes annotated to more specific terms (2):
FDX2, GLRX5
